Gene set: PMC9563621-Table 1.XLS-HCA Genes-CABC1 COQ8A
Species: Homo sapiens
Database: Enrichr library Rummagene kinases
Study: PMC9563621
Set type: gene sets mined from supplementary tables of open-access papers
Resource: https://rummagene.com/

Genes (127):
WDR81, SYT14, PMM2, NPC2, CYP7B1, TTPA, MAN2B1, DARS2, RNASEH1, EP300, TWNK, FGF14, COA7, CSPP1, DNAJC19, RFC1, OPA1, SLC17A5, FAT2, WDR73, GRID2, SACS, EIF2B1, FLVCR1, SLC9A1,
GRM1, EIF2B5, KIF1C, SAR1B, PMPCA, FXN, ZNF592, RUBCN, PCNA, GOSR2, RPGRIP1L, TUBB2A, COX20, VLDLR, PIK3R5, TMEM67, MME, UBA5, CLN5, ITPR1, POLR3A, KIF26B, EIF2B3, PNKP, HEXB,
SCARB2, PUM1, TTBK2, VPS13D, TRPC3, DNAJC3, TMEM216, CEP290, KCND3, TCTN2, SETX, CCDC88C, MRE11, KCNJ10, SPG11, KCNC3, OPA3, INPP5E, TGM6, SPTBN2, CC2D2A, NKX6-2, PDYN, SGSH, STUB1,
SLC6A19, FAT1, ELOVL5, MKS1, CP, MTTP, GDAP2, TDP2, CLN6, CSTB, GBA2, LYST, EIF2B2, SCYL1, NPHP1, CHP1, MARS2, MTPAP, PHYH, RNF216, PLD3, CAV1, TDP1, SNX14, HEXA,
PNPLA6, CYP27A1, CACNA1G, KCTD7, PRKCG, WWOX, SYNE1, CACNA1A, SIL1, SPG7, NPC1, EIF2B4, XRCC1, CWF19L1, TPP1, TTC19, VWA3B, VAMP1, KIAA0586, PLA2G6, L2HGDH, NEU1, GRN, POLG, PRICKLE1,
THG1L, LAMA1
